NDUFS5
Homo sapiens, miEAA, miRTarBase mature

microRNAs (39):
- hsa-let-7e-5p
- hsa-miR-1255b-2-3p
- hsa-miR-1273h-5p
- hsa-miR-1296-5p
- hsa-miR-149-3p
- hsa-miR-1827
- hsa-miR-2114-5p
- hsa-miR-30b-3p
- hsa-miR-30c-1-3p
- hsa-miR-30c-2-3p
- hsa-miR-3689a-3p
- hsa-miR-3689b-3p
- hsa-miR-3689c
- hsa-miR-3929
- hsa-miR-4478
- hsa-miR-4649-3p
- hsa-miR-4722-5p
- hsa-miR-4728-5p
- hsa-miR-4768-3p
- hsa-miR-485-5p
- hsa-miR-5588-3p
- hsa-miR-5690
- hsa-miR-589-5p
- hsa-miR-665
- hsa-miR-6779-5p
- hsa-miR-6780a-5p
- hsa-miR-6785-5p
- hsa-miR-6788-5p
- hsa-miR-6799-5p
- hsa-miR-6808-5p
- hsa-miR-6883-5p
- hsa-miR-6884-5p
- hsa-miR-6893-5p
- hsa-miR-7106-5p
- hsa-miR-7160-5p
- hsa-miR-7977
- hsa-miR-887-5p
- hsa-miR-890
- hsa-miR-940
